Organism: Homo sapiens
Source: miEAA, NPInter mature

microRNAs (9):
hsa-miR-149-3p, hsa-miR-185-3p, hsa-miR-219a-5p, hsa-miR-299-3p, hsa-miR-335-3p, hsa-miR-4306, hsa-miR-433-3p, hsa-miR-4644, hsa-miR-494-3p

microRNA set: TRAM2-AS1
